acute monocytic leukemia
Homo sapiens, Harmonizome dataset DISEASES Text-mining Gene-Disease Association Evidence Scores

OMIM mapping confirmed by DO. [SN]. (Human Disease Ontology, DOID_8864)

Set type: disease
Association: gene-disease associations from automated text-mining of biomedical literature
Measurement: association by text-mining

Genes (167):
KAT6A, MLLT3, MLLT10, LYZ, CD300LF, MYB, ZNF580, CD33, CLP1, RBM12, BLTP2, RPP21, CAB39L, SH3GL1, EP300, FUT4, FLT3, MYO1F, TRIM39-RPP21, NCAM1, NCKIPSD, ITGAM, ELL, KMT2A, CD68,
PPP1R15B, F3, MPO, CD9, TLR4, NOMO1, SLC75A1, NUP98, H2AC14, H2AC7, H2AZ2, H2AB2, H2AB1, MACROH2A2, H2AC12, H2AJ, H2AC17, CREBBP, H2AC4, H2AC8, H2AC11, NCOA2, ANXA2, PGM1, DDX10,
SCARB2, CD34, MACROH2A1, CD36, CD22, SCARB1, TNF, LY96, MYD88, MLLT6, CCL2, CD19, PRODH, SPINT2, GPX7, P2RY11, PPAN-P2RY11, SEPTIN6, TNFSF9, FER, CIRBP, TK1, HOXA4, AGO2, PSMA6,
BCL2L12, OAT, PSMD4, OLR1, TRAF4, ABCA1, TIMD4, ANXA5, CD7, NME1-NME2, CD44, DOT1L, DCTD, CD163, GP1BA, P2RX2, MAPK7, EPS15, PDCD5, CD1A, MLLT1, VCAM1, SLC25A4, CD4, IL1B,
THBD, GPHN, ABCG1, PTPRJ, NME2, PHF6, CD14, CSF2, HMGB2, RARA, GPC1, TOP2B, JUN, CD86, DHFR, IRAK3, P2RX3, CXCL8, SEMA6C, TFRC, DNMT3A, CCL25, PREB, ETS1, AMFR,
DNMT3B, TNFRSF25, SELE, MAD2L2, ITGAX, YARS1, CCL1, ERG, FXYD1, SEPTIN9, CD37, LAMB3, IRAK4, BBOX1, DNTT, NCOR1, KCNA5, IL6, CD38, FMOD, PLAUR, BBC3, CFI, SEPTIN5, CD80,
TIE1, IL12B, CASP3, JMJD6, HLA-A, CD48, BAX, LTB4R, SERPINB2, P2RY2, ITGA5, KLK6, TNFRSF12A, PICALM, TLR8, TLR2, PTPRC
